Cancer cell, Lymphoid tissue, Anaplastic large cell lymphoma
Homo sapiens, CellMarker 2.0

Cell Ontology: CL:0001064
Papers: Defining signatures of peripheral T-cell lymphoma with a targeted 20-marker gene expression profiling assay. Haematologica 2019 (PMID 31488561)
Tissue: Lymphoid tissue
Condition: Anaplastic large cell lymphoma

Marker genes (2):
- ALK (ALK receptor tyrosine kinase): experiment (PMID 31488561)
- TNFRSF8 (TNF receptor superfamily member 8): reported as CD30; experiment (PMID 31488561)
